microRNA set: KCNJ10
Species: Homo sapiens
Database: miEAA, miRTarBase mature

microRNAs (34):
- hsa-miR-152-5p
- hsa-miR-182-3p
- hsa-miR-203a-5p
- hsa-miR-205-5p
- hsa-miR-2355-3p
- hsa-miR-3162-3p
- hsa-miR-3190-3p
- hsa-miR-3655
- hsa-miR-3909
- hsa-miR-4433b-5p
- hsa-miR-4476
- hsa-miR-454-5p
- hsa-miR-4633-5p
- hsa-miR-4646-3p
- hsa-miR-491-3p
- hsa-miR-5189-3p
- hsa-miR-5701
- hsa-miR-578
- hsa-miR-597-3p
- hsa-miR-6077
- hsa-miR-617
- hsa-miR-676-3p
- hsa-miR-6795-3p
- hsa-miR-6826-3p
- hsa-miR-6833-5p
- hsa-miR-6852-3p
- hsa-miR-6876-5p
- hsa-miR-6883-3p
- hsa-miR-6887-3p
- hsa-miR-7-5p
- hsa-miR-708-3p
- hsa-miR-7114-5p
- hsa-miR-8087
- hsa-miR-8485
